# PAX4

Organism: Homo sapiens
Source: Enrichr library Enrichr Submissions TF-Gene Coocurrence
Set type: genes that most often occur with a transcription factor in gene lists submitted by users
Resource: http://amp.pharm.mssm.edu/Enrichr

Genes (299):
ABCC9, ACP3, ACTA1, ADAM22, ADAMTSL1, ADH7, ADRA2A, ALCAM, APOBEC2, ARRDC4, ASB4, ASCL1, ASCL2, ATF3, ATP8A1, AURKB, AVIL, B3GALT2, BHLHE40, BTF3P11, C1QTNF1, C2CD4A, CACNA1A, CACNA1C, CACNA1E,
CACNG5, CADM1, CADPS, CADPS2, CAMTA1, CASR, CCL5, CCR7, CD8A, CDH2, CDHR1, CDK5R2, CDKN1A, CDX2, CEBPA, CEBPD, CELSR1, CFTR, CHEK2, CHGA, CHGB, CHRNA1, CHRNB4, CLDN4, CNIH2,
CNMD, COLEC11, CPA4, CPAMD8, CPE, CPNE1, CREM, CRYBA2, CSTB, CXCL10, CXXC4, DCX, DDC, DGKB, DLC1, DLG2, DLK1, DNAH5, ECEL1, EFNA2, EGR1, EGR2, ELMO1, ENTPD3, EPHX1,
ERMN, ESR1, ESRRG, ETS1, ETV1, F3, FAM107A, FAM13C, FBF1, FEV, FGFR1, FMN1, FOS, FOXA1, FOXA2, FOXA3, FOXB1, FOXC1, FOXD3, FOXM1, FOXQ1, FRMPD1, FZD9, G6PC2, GAD2,
GAP43, GARIN1B, GAST, GATA3, GATA4, GCG, GCK, GFAP, GFI1, GLP1R, GLRA3, GNAS, GNG4, GPD1, GREB1, GRIA4, GRIN2A, HAP1, HEPACAM2, HES2, HIF1A, HNF1A, HNF1B, HNF4A, HOOK2,
HOPX, HSD17B13, IAPP, IGF1R, IGFBP5, IGSF11, IL5RA, IL6, INSM1, IRF1, ISL1, ISX, IYD, KCNA1, KCNA3, KCNB1, KCNH1, KCNJ6, KIF5C, KIRREL3, KLF4, KRT19, LGALS12, LHFPL3, LMX1A,
LOXL2, LRIG1, LRRC66, LRRN3, MAFB, MECOM, MEG8, MELTF, MEST, MGAT4C, MLXIPL, MMP25, MNX1, MYB, MYC, MYCN, MYOD1, MYOM1, MYT1, MYT1L, NCOA3, NEFM, NEGR1, NEURL1, NEUROD1,
NEUROD2, NEUROG3, NKX22, NKX61, NLRP6, NPPC, NR1H4, NR2E3, NR2F1, NR4A2, NR5A1, ONECUT1, ONECUT2, OPCML, OTULINL, P2RY1, PAEP, PAH, PAM, PAX3, PAX5, PAX6, PBX1, PCDHB16, PCK1,
PCSK1, PDE3A, PDGFB, PDX1, PITX1, PITX2, PLCXD3, PON1, POU3F2, POU3F3, PPARA, PPARG, PPP1R1A, PRDM1, PRG2, PRG4, PRNP, PROX1, PRR15L, PRUNE2, PSMA7, PTF1A, PTGS2, PTP4A3, PTPRN,
PTPRN2, PXDN, RAB30, RAB3B, RASD1, RASSF6, RFX3, RFX4, RFX6, RGS16, RGS18, RGS2, RGS9, RUNX1, RUNX1T1, RXRG, S100G, SCG2, SCG3, SCG5, SCGN, SCIN, SCN3A, SERPINE1, SLC17A6,
SLC18A2, SLC26A4, SLC2A2, SLC30A8, SLC35D3, SLC38A11, SLC6A2, SLC8A1, SNAP25, SOAT2, SOX2, SOX5, SOX6, SOX9, SPDEF, SST, ST18, STAT1, STAT3, SYT4, SYT5, TAC1, TEAD1, TENM4, TENT5C,
TFF3, TGFBR3, TH, THBD, TINAGL1, TNFRSF11A, TPH1, TPH2, TRIM9, TRPM2, TRPM3, TRPM5, TSPAN1, TSPAN12, TSPAN5, TTR, TXNIP, UBXN10, UNC5C, UNC80, VAT1L, VSIG2, VWA5B2, WNT3
